# Monocyte progenitor cell, Brain

Organism: Mus musculus
Source: CellMarker 2.0
Tissue: Brain
Condition: normal

Marker genes (5):
- Csf1r (colony stimulating factor 1 receptor): experiment (PMID 34949812)
- Ctsg (cathepsin G): experiment (PMID 34949812)
- Irf8 (interferon regulatory factor 8): experiment (PMID 34949812)
- Ly86 (lymphocyte antigen 86): experiment (PMID 34949812)
- Prtn3 (proteinase 3): experiment (PMID 34949812)

Cell Ontology: CL:0000557
Papers: Benchmarking atlas-level data integration in single-cell genomics. Nature methods 2021 (PMID 34949812)
